Organism: Homo sapiens
Source: miEAA, MNDR precursor

microRNAs (503):
hsa-let-7a-1, hsa-let-7a-2, hsa-let-7a-3, hsa-let-7b, hsa-let-7c, hsa-let-7d, hsa-let-7e, hsa-let-7f-1, hsa-let-7f-2, hsa-let-7g, hsa-let-7i, hsa-mir-1-1, hsa-mir-1-2, hsa-mir-100, hsa-mir-101-1, hsa-mir-101-2, hsa-mir-103a-1, hsa-mir-103a-2, hsa-mir-103b-1, hsa-mir-103b-2, hsa-mir-105-1, hsa-mir-105-2, hsa-mir-106a, hsa-mir-106b, hsa-mir-10a,
hsa-mir-10b, hsa-mir-1179, hsa-mir-1180, hsa-mir-1181, hsa-mir-1183, hsa-mir-1184-1, hsa-mir-1202, hsa-mir-1207, hsa-mir-122, hsa-mir-1224, hsa-mir-1227, hsa-mir-1228, hsa-mir-1229, hsa-mir-1231, hsa-mir-1233-1, hsa-mir-1233-2, hsa-mir-1234, hsa-mir-1236, hsa-mir-124-1, hsa-mir-124-2, hsa-mir-124-3, hsa-mir-1245a, hsa-mir-1245b, hsa-mir-1246, hsa-mir-1247,
hsa-mir-1249, hsa-mir-1256, hsa-mir-1258, hsa-mir-125a, hsa-mir-125b-1, hsa-mir-125b-2, hsa-mir-126, hsa-mir-1260a, hsa-mir-1266, hsa-mir-127, hsa-mir-1271, hsa-mir-1273c, hsa-mir-1275, hsa-mir-128-1, hsa-mir-128-2, hsa-mir-1285-1, hsa-mir-1285-2, hsa-mir-1286, hsa-mir-1287, hsa-mir-129-1, hsa-mir-129-2, hsa-mir-1290, hsa-mir-1293, hsa-mir-1296, hsa-mir-1297,
hsa-mir-1299, hsa-mir-1301, hsa-mir-1302-1, hsa-mir-1302-2, hsa-mir-1302-3, hsa-mir-1302-4, hsa-mir-1302-5, hsa-mir-1302-6, hsa-mir-1302-7, hsa-mir-1302-8, hsa-mir-1303, hsa-mir-1305, hsa-mir-130a, hsa-mir-130b, hsa-mir-132, hsa-mir-1322, hsa-mir-1323, hsa-mir-133a-1, hsa-mir-133a-2, hsa-mir-134, hsa-mir-135a-1, hsa-mir-135a-2, hsa-mir-135b, hsa-mir-136, hsa-mir-138-1,
hsa-mir-138-2, hsa-mir-139, hsa-mir-140, hsa-mir-141, hsa-mir-142, hsa-mir-143, hsa-mir-144, hsa-mir-145, hsa-mir-1469, hsa-mir-146a, hsa-mir-146b, hsa-mir-1471, hsa-mir-147a, hsa-mir-148a, hsa-mir-148b, hsa-mir-149, hsa-mir-150, hsa-mir-151a, hsa-mir-151b, hsa-mir-152, hsa-mir-153-1, hsa-mir-153-2, hsa-mir-154, hsa-mir-155, hsa-mir-15a,
hsa-mir-15b, hsa-mir-16-1, hsa-mir-16-2, hsa-mir-17, hsa-mir-181a-1, hsa-mir-181a-2, hsa-mir-181b-1, hsa-mir-181b-2, hsa-mir-181c, hsa-mir-181d, hsa-mir-182, hsa-mir-1827, hsa-mir-183, hsa-mir-184, hsa-mir-185, hsa-mir-186, hsa-mir-187, hsa-mir-188, hsa-mir-18a, hsa-mir-18b, hsa-mir-1909, hsa-mir-190a, hsa-mir-191, hsa-mir-1915, hsa-mir-192,
hsa-mir-193a, hsa-mir-193b, hsa-mir-194-1, hsa-mir-194-2, hsa-mir-195, hsa-mir-196a-1, hsa-mir-196a-2, hsa-mir-196b, hsa-mir-197, hsa-mir-1972-1, hsa-mir-199a-1, hsa-mir-199a-2, hsa-mir-199b, hsa-mir-19a, hsa-mir-19b-1, hsa-mir-19b-2, hsa-mir-200a, hsa-mir-200b, hsa-mir-200c, hsa-mir-202, hsa-mir-203a, hsa-mir-204, hsa-mir-205, hsa-mir-206, hsa-mir-208a,
hsa-mir-208b, hsa-mir-20a, hsa-mir-20b, hsa-mir-21, hsa-mir-210, hsa-mir-211, hsa-mir-2110, hsa-mir-212, hsa-mir-214, hsa-mir-215, hsa-mir-216a, hsa-mir-216b, hsa-mir-217, hsa-mir-218-1, hsa-mir-218-2, hsa-mir-22, hsa-mir-221, hsa-mir-222, hsa-mir-223, hsa-mir-224, hsa-mir-2355, hsa-mir-23a, hsa-mir-23b, hsa-mir-24-1, hsa-mir-24-2,
hsa-mir-25, hsa-mir-26a-1, hsa-mir-26a-2, hsa-mir-26b, hsa-mir-27a, hsa-mir-27b, hsa-mir-28, hsa-mir-2861, hsa-mir-296, hsa-mir-299, hsa-mir-29a, hsa-mir-29b-1, hsa-mir-29b-2, hsa-mir-29c, hsa-mir-300, hsa-mir-301a, hsa-mir-301b, hsa-mir-302a, hsa-mir-302b, hsa-mir-302c, hsa-mir-302d, hsa-mir-302e, hsa-mir-302f, hsa-mir-30a, hsa-mir-30b,
hsa-mir-30c-1, hsa-mir-30c-2, hsa-mir-30d, hsa-mir-30e, hsa-mir-31, hsa-mir-3130-1, hsa-mir-3130-2, hsa-mir-3148, hsa-mir-3151, hsa-mir-3179-1, hsa-mir-3179-2, hsa-mir-3179-3, hsa-mir-3186, hsa-mir-3196, hsa-mir-32, hsa-mir-320b-1, hsa-mir-320b-2, hsa-mir-320c-1, hsa-mir-320c-2, hsa-mir-320d-1, hsa-mir-320d-2, hsa-mir-320e, hsa-mir-323a, hsa-mir-323b, hsa-mir-324,
hsa-mir-325, hsa-mir-328, hsa-mir-329-1, hsa-mir-329-2, hsa-mir-330, hsa-mir-331, hsa-mir-335, hsa-mir-337, hsa-mir-338, hsa-mir-339, hsa-mir-33a, hsa-mir-33b, hsa-mir-340, hsa-mir-342, hsa-mir-345, hsa-mir-34a, hsa-mir-34b, hsa-mir-34c, hsa-mir-361, hsa-mir-362, hsa-mir-363, hsa-mir-365a, hsa-mir-365b, hsa-mir-367, hsa-mir-369,
hsa-mir-370, hsa-mir-371a, hsa-mir-372, hsa-mir-373, hsa-mir-374a, hsa-mir-374b, hsa-mir-375, hsa-mir-376a-1, hsa-mir-376a-2, hsa-mir-376b, hsa-mir-376c, hsa-mir-377, hsa-mir-378a, hsa-mir-378b, hsa-mir-378c, hsa-mir-378d-1, hsa-mir-378d-2, hsa-mir-378e, hsa-mir-378f, hsa-mir-378g, hsa-mir-378h, hsa-mir-378i, hsa-mir-379, hsa-mir-381, hsa-mir-382,
hsa-mir-383, hsa-mir-384, hsa-mir-3940, hsa-mir-409, hsa-mir-410, hsa-mir-411, hsa-mir-423, hsa-mir-424, hsa-mir-425, hsa-mir-4257, hsa-mir-429, hsa-mir-4306, hsa-mir-431, hsa-mir-432, hsa-mir-433, hsa-mir-448, hsa-mir-449b, hsa-mir-449c, hsa-mir-450a-1, hsa-mir-450a-2, hsa-mir-450b, hsa-mir-451a, hsa-mir-451b, hsa-mir-452, hsa-mir-454,
hsa-mir-455, hsa-mir-483, hsa-mir-485, hsa-mir-486-1, hsa-mir-487a, hsa-mir-487b, hsa-mir-488, hsa-mir-489, hsa-mir-490, hsa-mir-491, hsa-mir-493, hsa-mir-494, hsa-mir-495, hsa-mir-497, hsa-mir-498, hsa-mir-499a, hsa-mir-499b, hsa-mir-500a, hsa-mir-500b, hsa-mir-501, hsa-mir-502, hsa-mir-503, hsa-mir-504, hsa-mir-505, hsa-mir-506,
hsa-mir-507, hsa-mir-508, hsa-mir-509-1, hsa-mir-509-2, hsa-mir-509-3, hsa-mir-510, hsa-mir-511, hsa-mir-512-1, hsa-mir-512-2, hsa-mir-513a-1, hsa-mir-513a-2, hsa-mir-513b, hsa-mir-513c, hsa-mir-514a-1, hsa-mir-514a-2, hsa-mir-514a-3, hsa-mir-515-1, hsa-mir-515-2, hsa-mir-516a-1, hsa-mir-516a-2, hsa-mir-516b-1, hsa-mir-516b-2, hsa-mir-517a, hsa-mir-517c, hsa-mir-518a-1,
hsa-mir-518a-2, hsa-mir-518b, hsa-mir-518c, hsa-mir-518e, hsa-mir-518f, hsa-mir-519a-1, hsa-mir-519a-2, hsa-mir-519b, hsa-mir-519c, hsa-mir-519d, hsa-mir-519e, hsa-mir-520a, hsa-mir-520b, hsa-mir-520c, hsa-mir-520d, hsa-mir-520e, hsa-mir-520f, hsa-mir-520g, hsa-mir-520h, hsa-mir-521-1, hsa-mir-521-2, hsa-mir-522, hsa-mir-523, hsa-mir-524, hsa-mir-525,
hsa-mir-526a-1, hsa-mir-526a-2, hsa-mir-526b, hsa-mir-527, hsa-mir-532, hsa-mir-539, hsa-mir-542, hsa-mir-544b, hsa-mir-545, hsa-mir-548a-1, hsa-mir-548a-2, hsa-mir-548a-3, hsa-mir-548b, hsa-mir-548c, hsa-mir-548d-1, hsa-mir-548d-2, hsa-mir-550a-1, hsa-mir-550a-2, hsa-mir-550a-3, hsa-mir-550b-1, hsa-mir-550b-2, hsa-mir-551a, hsa-mir-552, hsa-mir-561, hsa-mir-569,
hsa-mir-570, hsa-mir-571, hsa-mir-574, hsa-mir-577, hsa-mir-582, hsa-mir-584, hsa-mir-589, hsa-mir-590, hsa-mir-591, hsa-mir-592, hsa-mir-593, hsa-mir-598, hsa-mir-599, hsa-mir-600, hsa-mir-603, hsa-mir-605, hsa-mir-612, hsa-mir-615, hsa-mir-616, hsa-mir-619, hsa-mir-621, hsa-mir-624, hsa-mir-625, hsa-mir-627, hsa-mir-628,
hsa-mir-629, hsa-mir-633, hsa-mir-640, hsa-mir-641, hsa-mir-642a, hsa-mir-642b, hsa-mir-650, hsa-mir-652, hsa-mir-654, hsa-mir-655, hsa-mir-658, hsa-mir-659, hsa-mir-660, hsa-mir-663a, hsa-mir-663b, hsa-mir-664a, hsa-mir-668, hsa-mir-671, hsa-mir-675, hsa-mir-7-1, hsa-mir-7-2, hsa-mir-7-3, hsa-mir-708, hsa-mir-711, hsa-mir-718,
hsa-mir-744, hsa-mir-758, hsa-mir-766, hsa-mir-767, hsa-mir-769, hsa-mir-873, hsa-mir-874, hsa-mir-885, hsa-mir-9-1, hsa-mir-9-2, hsa-mir-9-3, hsa-mir-922, hsa-mir-92a-1, hsa-mir-92a-2, hsa-mir-92b, hsa-mir-93, hsa-mir-935, hsa-mir-938, hsa-mir-941-1, hsa-mir-941-3, hsa-mir-941-4, hsa-mir-942, hsa-mir-944, hsa-mir-95, hsa-mir-96,
hsa-mir-98, hsa-mir-99a, hsa-mir-99b

microRNA set: Lymphoma
